Plasmacytoid dendritic cell(pDC), Bone marrow
Homo sapiens, CellMarker 2.0

Cell Ontology: CL:0000784
Papers: Tuning the Tumor Myeloid Microenvironment to Fight Cancer. Frontiers in immunology 2019 (PMID 31402908) | Differential IRF8 Transcription Factor Requirement Defines Two Pathways of Dendritic Cell Development in Humans. Immunity 2020 (PMID 32735845)
Tissue: Bone marrow
Condition: normal

Marker genes (7):
- CD45RA: review (PMID 31402908)
- CLEC4C (C-type lectin domain family 4 member C): reported as BDCA2; review (PMID 31402908)
- GZMB (granzyme B): experiment (PMID 32735845)
- HLA-DR: review (PMID 31402908)
- IL3RA (interleukin 3 receptor subunit alpha): reported as CD123; review (PMID 31402908)
- JCHAIN (joining chain of multimeric IgA and IgM): experiment (PMID 32735845)
- NRP1 (neuropilin 1): reported as BDCA4; review (PMID 31402908)
